Organism: Danio rerio
Source: Alliance of Genome Resources disease annotations
Evidence codes: IEA electronic annotation

Associated genes (1):
- gjb8 (gap junction protein beta 8): implicated via orthology, IEA based on GJB6 (Hsa)

Disease: autosomal recessive nonsyndromic deafness 1B
An autosomal recessive nonsyndromic deafness that is characterized by prelingual onset with usually stable hearing loss and has material basis in mutation in the GJB6 gene on chromosome 13q12.
Identifier: DOID:0110476
Synonyms: autosomal recessive deafness 1B; AUTOSOMAL RECESSIVE NONSYNDROMIC HEARING LOSS 1B; DFNB1B
Parent terms: is a autosomal recessive nonsyndromic deafness
